Phenotype: Palmoplantar scaling skin
Species: Homo sapiens
Database: Human Phenotype Ontology gene annotations
Description: Loss of the outer layer of the epidermis in large, scale-like flakes localized to the palm of the hand and the sole of the foot.
Identifier: HP:0025524
Parent terms: is a Scaling skin

Genes with this phenotype in their diseases (4):
- KRT1 (keratin 1): KRT1-related diffuse nonepidermolytic keratoderma (ORPHA:530838, occasional)
- SPINK5 (serine peptidase inhibitor Kazal type 5): Netherton syndrome (OMIM:256500, 1/1)
- DSP (desmoplakin): arrhythmogenic cardiomyopathy with wooly hair and keratoderma (OMIM:605676, 1/2)
- TGM1 (transglutaminase 1): Acral self-healing collodion baby (ORPHA:281127, very frequent); Bathing suit ichthyosis (ORPHA:100976)
